# Dynein regulatory complex (DRC)

Organism: Homo sapiens
Source: HGNC gene groups

References: PMID:23427265, PMID:37714832.

Members (11):
DRC1, DRC10, DRC11, DRC2, DRC3, DRC4, DRC5, DRC7, DRC8, DRC9, FBXL13

Identifier: HGNC group 981
